Set: GOBP_KINETOCHORE_ORGANIZATION
Species: Mus musculus
Database: MSigDB 2026.2.Mm, GO biological process
Description: kinetochore organization
Exact source: GO:0051383

Members (32):
Cenpa, Cenpc1, Cenpe, Cenph, Cenpi, Cenpk, Cenpn, Cenpo, Cenpp, Cenpt, Cenpv, Cenpw, Cenpx, Dlgap5, H3f3c, Hjurp, Itgb3bp, Kntc1, Mis12, Mis18a, Mis18bp1, Nasp, Ndc80, Nuf2, Oip5,
Pogz, Rnf4, Senp6, Smc2, Smc4, Sugt1, Trappc12
